# TG(20:0/20:5(5Z,8Z,11Z,14Z,17Z)/14:1(9Z))

Organism: Homo sapiens
Source: Harmonizome dataset HMDB Metabolites of Enzymes
Set type: metabolite
Association: protein-metabolite associations by manual literature curation
Measurement: association by literature curation

Genes (34):
- CPT1B (carnitine palmitoyltransferase 1B)
- PLB1 (phospholipase B1)
- PNPLA4 (patatin like domain 4, phospholipase and triacylglycerol lipase)
- MOGAT2 (monoacylglycerol O-acyltransferase 2)
- MOGAT1 (monoacylglycerol O-acyltransferase 1)
- MGLL (monoglyceride lipase)
- MTTP (microsomal triglyceride transfer protein)
- PNLIPRP2 (pancreatic lipase related protein 2 (gene/pseudogene))
- CPT2 (carnitine palmitoyltransferase 2)
- CES1 (carboxylesterase 1)
- PNLIPRP1 (pancreatic lipase related protein 1)
- LIPE (lipase E, hormone sensitive type)
- CETP (cholesteryl ester transfer protein)
- APOB (apolipoprotein B)
- APOC3 (apolipoprotein C3)
- DGAT1 (diacylglycerol O-acyltransferase 1)
- PNPLA3 (patatin like domain 3, 1-acylglycerol-3-phosphate O-acyltransferase)
- APOA5 (apolipoprotein A5)
- LPL (lipoprotein lipase)
- CD36 (CD36 molecule (CD36 blood group))
- APOA4 (apolipoprotein A4)
- LIPA (lipase A, lysosomal acid type)
- APOA1 (apolipoprotein A1)
- MOGAT3 (monoacylglycerol O-acyltransferase 3)
- P4HB (prolyl 4-hydroxylase subunit beta)
- LIPF (lipase F, gastric type)
- PNLIP (pancreatic lipase)
- DGAT2 (diacylglycerol O-acyltransferase 2)
- CEL (carboxyl ester lipase)
- LIPC (lipase C, hepatic type)
- CPT1A (carnitine palmitoyltransferase 1A)
- APOE (apolipoprotein E)
- LIPG (lipase G, endothelial type)
- SLC27A1 (solute carrier family 27 member 1)

Link: http://www.hmdb.ca/metabolites/HMDB46156
